GO term: S-adenosylmethionine-dependent methyltransferase activity
Species: Caenorhabditis elegans
Database: Gene Ontology annotations
Description: Catalysis of the transfer of a methyl group from S-adenosyl-L-methionine to a substrate.
Identifier: GO:0008757
Synonyms: S-adenosyl methionine-dependent methyltransferase activity; SAM-dependent methyltransferase activity
Parent terms: is a methyltransferase activity
Child terms with annotated genes: phosphoethanolamine N-methyltransferase activity (2); phosphatidyl-N-methylethanolamine N-methyltransferase activity (1); sterol 24-C-methyltransferase activity (1); protein C-terminal S-isoprenylcysteine carboxyl O-methyltransferase activity (2); protein-L-isoaspartate (D-aspartate) O-methyltransferase activity (2); nicotinamide N-methyltransferase activity (1); mRNA methyltransferase activity (2); rRNA methyltransferase activity (15); S-adenosylmethionine-homocysteine S-methyltransferase activity (1); protein-glutamate O-methyltransferase activity (1); site-specific DNA-methyltransferase (adenine-specific) activity (1); polyprenyldihydroxybenzoate methyltransferase activity (3); arginine N-methyltransferase activity (6); lysine N-methyltransferase activity (36); tRNA (guanine) methyltransferase activity (9); tRNA (adenine) methyltransferase activity (2); tRNA (cytidine) methyltransferase activity (5); protein-L-histidine N-tele-methyltransferase activity (2); protein C-terminal leucine carboxyl O-methyltransferase activity (1); tRNA (uracil(54)-C5)-methyltransferase activity, S-adenosyl methionine-dependent (1); carnosine N-methyltransferase activity (1); protein-glutamine N-methyltransferase activity (2); 3-demethylubiquinol 3-O-methyltransferase activity (1); RNA cap trimethylguanosine synthase activity (1); N-terminal protein N-methyltransferase activity (1); protein-L-histidine N-pros-methyltransferase activity (1); 3-demethylubiquinone 3-O-methyltransferase activity (1); diphthine methyl ester synthase activity (1)
Aspect: molecular function
Evidence codes: IBA biological aspect of ancestor; IEA electronic annotation; IMP mutant phenotype

Genes annotated directly (1):
- strm-1 (Sterol 4-C-methyltransferase strm-1): enables, IMP (has input cholesterol) PMID:19531354; IEA

Genes annotated directly: enables, IEA (17):
alkb-8 anmt-2 anmt-3 C17E4.11 C27F2.4 C35D10.12 metl-6 nemt-1 nsun-1 nsun-2 nsun-4 nuaf-5 pmt-2 R74.7 set-27 thum-3 Y48E1C.2

Genes annotated directly: enables, IBA (6):
comt-1, comt-2, comt-3, comt-4, comt-5, mtq-2

Further genes annotated to more specific terms (82):
M01E11.1 metl-1 set-6 pcm-1 prmt-1 Y34B4A.7 coq-3 R119.5 T14B4.1 trm-61A lcmt-1 F22B7.9 set-4 set-29 trm-1 set-14 prmt-4 metl-2 E02H1.1 set-25 dot-1.1 anmt-1 dot-1.4 dot-1.3 C04F5.8
D1053.2 pmt-1 fib-1 tag-72 prmt-6 damt-1 set-11 M142.8 F31D4.2 emg-1 prmt-7 set-10 met-1 set-17 mett-10 tgs-1 met-2 dph-5 H06I04.3 metl-5 trm-2A Y49A3A.3 F29B9.1 F33A8.4 nuaf-7
set-30 prmt-9 etfm-1 icmt-1 metl-13 set-1 lin-59 mes-4 set-26 R08D7.4 metl-18 dot-1.2 dot-1.5 metl-9 set-16 homt-1 Y39A1A.21 Y45F3A.9 C52B9.8 set-18 trmt-10A set-2 nsun-5 mes-2 prmt-5
F45G2.9 set-12 rrp-8 tfbm-1 Y71F9AL.1 T13G4.4 C53A5.17
